Organism: Homo sapiens
Source: miEAA, GO Annotations indirect mature

microRNAs (283):
hsa-miR-302b-3p, hsa-miR-6785-5p, hsa-miR-15b-5p, hsa-miR-555, hsa-miR-484, hsa-miR-3667-3p, hsa-miR-6844, hsa-miR-1304-3p, hsa-miR-4701-5p, hsa-miR-302a-3p, hsa-miR-526b-3p, hsa-miR-6845-3p, hsa-miR-4678, hsa-miR-455-3p, hsa-miR-15a-5p, hsa-miR-3117-3p, hsa-miR-599, hsa-miR-6840-5p, hsa-miR-499a-3p, hsa-miR-181c-5p, hsa-miR-6820-3p, hsa-miR-452-3p, hsa-miR-21-5p, hsa-miR-6873-3p, hsa-miR-5190,
hsa-miR-520d-3p, hsa-miR-3164, hsa-miR-4659b-3p, hsa-miR-650, hsa-miR-4659a-3p, hsa-miR-519d-3p, hsa-miR-6734-3p, hsa-miR-151a-5p, hsa-miR-4478, hsa-miR-1343-3p, hsa-miR-4524a-5p, hsa-miR-499b-3p, hsa-miR-451a, hsa-miR-6781-3p, hsa-miR-1976, hsa-miR-195-5p, hsa-miR-4473, hsa-miR-497-5p, hsa-miR-6838-5p, hsa-miR-106b-5p, hsa-miR-6801-5p, hsa-miR-3678-3p, hsa-miR-6499-3p, hsa-miR-8076, hsa-miR-497-3p,
hsa-miR-503-5p, hsa-miR-335-5p, hsa-let-7b-5p, hsa-miR-3161, hsa-miR-5583-3p, hsa-miR-147a, hsa-miR-1-5p, hsa-miR-429, hsa-miR-340-5p, hsa-miR-588, hsa-miR-155-5p, hsa-miR-211-5p, hsa-miR-1587, hsa-miR-15a-3p, hsa-miR-548c-3p, hsa-miR-6843-3p, hsa-miR-4537, hsa-miR-522-3p, hsa-miR-4675, hsa-miR-331-5p, hsa-miR-338-5p, hsa-miR-6086, hsa-miR-106a-5p, hsa-miR-149-5p, hsa-miR-3679-3p,
hsa-miR-129-5p, hsa-let-7f-5p, hsa-miR-301b-3p, hsa-miR-519b-3p, hsa-miR-6788-5p, hsa-miR-18b-5p, hsa-miR-3163, hsa-miR-450a-1-3p, hsa-miR-6868-3p, hsa-miR-2113, hsa-miR-485-5p, hsa-miR-6509-5p, hsa-miR-759, hsa-miR-520c-3p, hsa-miR-3929, hsa-miR-6762-3p, hsa-miR-20b-5p, hsa-miR-1197, hsa-miR-3689a-3p, hsa-miR-6829-5p, hsa-miR-100-3p, hsa-miR-6771-5p, hsa-miR-5197-5p, hsa-miR-3612, hsa-miR-663b,
hsa-miR-204-5p, hsa-miR-142-5p, hsa-miR-125a-3p, hsa-miR-4728-5p, hsa-miR-20a-5p, hsa-miR-6832-3p, hsa-miR-454-3p, hsa-miR-1910-3p, hsa-miR-222-3p, hsa-miR-92b-3p, hsa-miR-541-5p, hsa-miR-579-3p, hsa-miR-4317, hsa-miR-942-5p, hsa-miR-4524b-5p, hsa-miR-3666, hsa-miR-302d-3p, hsa-miR-1827, hsa-miR-4307, hsa-miR-6780a-5p, hsa-miR-378g, hsa-miR-4694-3p, hsa-miR-589-3p, hsa-miR-1296-5p, hsa-miR-302e,
hsa-miR-519c-3p, hsa-miR-181b-5p, hsa-miR-372-3p, hsa-miR-664b-3p, hsa-miR-6883-5p, hsa-miR-6779-5p, hsa-miR-3621, hsa-miR-130b-3p, hsa-miR-5001-5p, hsa-miR-647, hsa-miR-4498, hsa-miR-3689c, hsa-miR-2467-3p, hsa-miR-6890-3p, hsa-miR-5001-3p, hsa-miR-616-3p, hsa-miR-3201, hsa-miR-764, hsa-miR-567, hsa-miR-512-3p, hsa-miR-4469, hsa-miR-655-3p, hsa-miR-93-5p, hsa-miR-4257, hsa-miR-6768-5p,
hsa-miR-6842-3p, hsa-miR-30c-2-3p, hsa-miR-4505, hsa-miR-3690, hsa-miR-30b-3p, hsa-miR-6513-5p, hsa-miR-33a-5p, hsa-miR-4649-3p, hsa-miR-539-5p, hsa-miR-4295, hsa-miR-4791, hsa-miR-548ah-5p, hsa-miR-30c-1-3p, hsa-miR-6808-5p, hsa-miR-762, hsa-miR-4287, hsa-miR-141-5p, hsa-miR-383-5p, hsa-miR-3663-5p, hsa-miR-4262, hsa-miR-4772-5p, hsa-miR-574-5p, hsa-miR-1273h-5p, hsa-miR-552-5p, hsa-miR-1972,
hsa-miR-877-3p, hsa-miR-520f-3p, hsa-miR-374b-3p, hsa-miR-190a-3p, hsa-miR-200a-3p, hsa-miR-223-3p, hsa-miR-5590-3p, hsa-miR-4279, hsa-miR-939-3p, hsa-miR-301a-3p, hsa-miR-6867-5p, hsa-miR-424-5p, hsa-miR-887-5p, hsa-miR-4446-5p, hsa-miR-302d-5p, hsa-miR-2116-5p, hsa-miR-7108-5p, hsa-miR-149-3p, hsa-miR-483-3p, hsa-miR-5010-3p, hsa-miR-141-3p, hsa-miR-6715a-3p, hsa-miR-7160-5p, hsa-miR-4685-3p, hsa-miR-4742-5p,
hsa-miR-3609, hsa-miR-4254, hsa-miR-374c-5p, hsa-miR-3941, hsa-miR-3924, hsa-miR-5011-5p, hsa-miR-587, hsa-miR-181a-5p, hsa-miR-362-3p, hsa-miR-19b-3p, hsa-miR-4455, hsa-miR-4741, hsa-miR-302b-5p, hsa-miR-16-5p, hsa-miR-92a-3p, hsa-miR-8485, hsa-miR-200c-3p, hsa-miR-224-3p, hsa-miR-5587-5p, hsa-miR-891b, hsa-miR-4677-5p, hsa-miR-644a, hsa-miR-1304-5p, hsa-miR-124-3p, hsa-miR-4492,
hsa-miR-646, hsa-miR-758-3p, hsa-miR-19a-3p, hsa-miR-4477b, hsa-miR-130a-3p, hsa-miR-6848-3p, hsa-miR-6893-5p, hsa-miR-6511a-5p, hsa-miR-302c-3p, hsa-miR-17-5p, hsa-miR-4671-3p, hsa-miR-3122, hsa-miR-6131, hsa-miR-6516-5p, hsa-miR-34a-5p, hsa-miR-7113-3p, hsa-miR-4650-5p, hsa-miR-3155a, hsa-miR-6746-5p, hsa-miR-6783-3p, hsa-miR-3934-5p, hsa-miR-519a-3p, hsa-miR-1-3p, hsa-miR-373-3p, hsa-miR-940,
hsa-miR-6742-3p, hsa-miR-603, hsa-miR-604, hsa-miR-3620-5p, hsa-miR-181d-5p, hsa-miR-4656, hsa-miR-22-5p, hsa-miR-6884-5p, hsa-miR-6799-5p, hsa-miR-329-3p, hsa-miR-520a-3p, hsa-miR-1246, hsa-miR-135a-5p, hsa-miR-3911, hsa-miR-6852-5p, hsa-miR-3155b, hsa-miR-4454, hsa-miR-3159, hsa-miR-200b-3p, hsa-miR-3689b-3p, hsa-miR-3913-5p, hsa-miR-520b-3p, hsa-miR-6867-3p, hsa-miR-4796-3p, hsa-miR-582-5p,
hsa-miR-218-5p, hsa-miR-2682-3p, hsa-miR-520e-3p, hsa-miR-7106-5p, hsa-miR-33b-5p, hsa-miR-377-5p, hsa-miR-665, hsa-miR-6777-3p

microRNA set: positive regulation of dendrite morphogenesis (GO:0050775)
